# malic enzyme activity

Organism: Aspergillus nidulans FGSC A4
Source: Gene Ontology annotations
Aspect: molecular function
Evidence codes: IEA electronic annotation

Catalysis of the oxidative decarboxylation of malate with the concomitant production of pyruvate.

Genes annotated directly (2):
- ANIA_06168 (malate dehydrogenase (oxaloacetate-decarboxylating) maeA): enables, IEA
- ANIA_06933 (malate dehydrogenase (oxaloacetate-decarboxylating) maeB): enables, IEA

Identifier: GO:0004470
Parent terms: is a malate dehydrogenase activity
Child terms with annotated genes: malate dehydrogenase (decarboxylating) (NAD+) activity (2)
